microRNA set: negative regulation of determination of dorsal identity (GO:2000016)
Species: Mus musculus
Database: miEAA, GO Annotations indirect mature

microRNAs (14):
mmu-miR-335-3p, mmu-miR-3064-5p, mmu-miR-1896, mmu-miR-3099-3p, mmu-miR-3470b, mmu-miR-129-1-3p, mmu-miR-205-5p, mmu-miR-292a-5p, mmu-miR-3085-3p, mmu-miR-681, mmu-miR-290a-5p, mmu-miR-3110-5p, mmu-miR-5125, mmu-miR-129-2-3p
